Set: Developmental Dysplasia Of The Hip
Species: Homo sapiens
Database: Enrichr library GeDiPNet 2023
Set type: genes associated with a disease
Resource: http://gedipnet.bicnirrh.res.in/

Genes (80):
ACTA1, AGRN, ALDH18A1, AP3B1, AP4B1, AP4E1, AP4M1, AP4S1, APC2, ATP6V0A2, ATP6V1A, ATP6V1E1, BICD2, CCDC8, CHAT, CHRM3, COL13A1, COL3A1, CUL7, DEAF1, DHODH, DNAJC21, EYA1, FHL1, FLNA,
GEMIN4, GPC3, GPC4, GUSB, HACD1, HSPG2, IARS2, ITGA7, KAT6B, KDM6A, KIF22, KMT2D, LONP1, MAP3K20, MAP3K7, MKKS, MYL2, MYO18B, MYO9A, NGLY1, NSD1, OBSL1, OFD1, PAFAH1B1, PIEZO2,
POLR1A, PORCN, PPP2R5D, PUF60, PYCR1, RECQL4, RYR1, SCN1A, SCN1A-AS1, SELENON, SETD2, SIX1, SLC18A3, SLC25A1, SLC5A7, SNAP25, SNRPB, SYT2, TBCD, TBX15, THRA, TPM2, TPM3, UBE3B, USP9X,
VAMP1, VPS33A, WNT7A, YWHAE, ZNF469
